# galacturan 1,4-alpha-galacturonidase activity

Organism: Arabidopsis thaliana
Source: Gene Ontology annotations
Aspect: molecular function
Evidence codes: IEA electronic annotation

Catalysis of the reaction: [(1->4)-alpha-D-galacturonide](n) + H2O = [(1->4)-alpha-D-galacturonide](n-1) + D-galacturonate.

Genes annotated directly (2):
- PGA4 (polygalacturonase 4): enables, IEA
- AT3G07850 (Pectin lyase-like superfamily protein): enables, IEA

Identifier: GO:0047911
Synonyms: exo-D-galacturonase activity; exo-polygalacturonase activity; exopoly-D-galacturonase activity; galacturan alpha-1,4-galacturonidase activity
Parent terms: is a hydrolase activity, hydrolyzing O-glycosyl compounds
